GO term: mammary gland morphogenesis
Species: Mus musculus
Database: Gene Ontology annotations
Description: The process in which anatomical structures of the mammary gland are generated and organized. Morphogenesis refers to the creation of shape. The mammary gland is a large compound sebaceous gland that in female mammals is modified to secrete milk.
Identifier: GO:0060443
Parent terms: is a gland morphogenesis; part of mammary gland development
Child terms with annotated genes: mammary gland involution (8); mammary gland formation (8); mammary gland duct morphogenesis (41); nipple morphogenesis (2)
Aspect: biological process
Evidence codes: IMP mutant phenotype

Genes annotated directly (4):
- Stat6 (signal transducer and activator of transcription 6): acts upstream of or within, IMP PMID:22588720
- Tgfbr2 (transforming growth factor, beta receptor II): acts upstream of or within, IMP PMID:15781643
- Rln1 (relaxin 1): involved in, IMP PMID:9886856
- Zfp157 (zinc finger protein 157): acts upstream of or within, IMP PMID:22588720

Further genes annotated to more specific terms (55):
- Tbx3 (T-box 3)
- Nfkb1 (nuclear factor of kappa light polypeptide gene enhancer in B cells 1, p105)
- Pml (promyelocytic leukemia)
- Cav1 (caveolin 1, caveolae protein)
- Slit2 (slit guidance ligand 2)
- Lrp5 (low density lipoprotein receptor-related protein 5)
- Wnt5a (WNT family member 5A)
- Tfap2c (transcription factor AP-2, gamma)
- Phb2 (prohibitin 2)
- Nrg3 (neuregulin 3)
- Capn1 (calpain 1)
- Bmp4 (bone morphogenetic protein 4)
- Pthlh (parathyroid hormone-like peptide)
- Tgfb1 (transforming growth factor, beta 1)
- Lrp6 (low density lipoprotein receptor-related protein 6)
- Pgr (progesterone receptor)
- Gli3 (GLI-Kruppel family member GLI3)
- Msx2 (msh homeobox 2)
- Elf3 (E74-like factor 3)
- Csmd1 (CUB and Sushi multiple domains 1)
- Ccl2 (C-C motif chemokine ligand 2)
- Ccl11 (C-C motif chemokine ligand 11)
- Rxfp1 (relaxin/insulin-like family peptide receptor 1)
- Vdr (vitamin D (1,25-dihydroxyvitamin D3) receptor)
- Nr3c1 (nuclear receptor subfamily 3, group C, member 1)
- Ptch1 (patched 1)
- Gli2 (GLI-Kruppel family member GLI2)
- Csf1 (colony stimulating factor 1 (macrophage))
- Esr1 (estrogen receptor 1 (alpha))
- Pax3 (paired box 3)
- Stat5a (signal transducer and activator of transcription 5A)
- Tbx2 (T-box 2)
- Etv4 (ets variant 4)
- Igfbp5 (insulin-like growth factor binding protein 5)
- Fgf10 (fibroblast growth factor 10)
- Slc12a2 (solute carrier family 12, member 2)
- Wnt4 (WNT family member 4)
- Epha2 (Eph receptor A2)
- Perp (PERP, TP53 apoptosis effector)
- Ar (androgen receptor)
- Sostdc1 (sclerostin domain containing 1)
- Ddr1 (discoidin domain receptor family, member 1)
- Src (src proto-oncogene, non-receptor tyrosine kinase)
- Btrc (beta-transducin repeat containing protein)
- Ncoa3 (nuclear receptor coactivator 3)
- Ahr (aryl-hydrocarbon receptor)
- Scrib (scribbled planar cell polarity)
- Med1 (mediator complex subunit 1)
- Mst1 (macrophage stimulating 1 (hepatocyte growth factor-like))
- Robo1 (roundabout guidance receptor 1)
- Areg (amphiregulin)
- Kdm5b (lysine demethylase 5B)
- Ntn1 (netrin 1)
- Bsx (brain specific homeobox)
- Fgfr2 (fibroblast growth factor receptor 2)
